Alexandromys oeconomus: curated Gene Ontology annotations
Source: UniProt-GOA
Evidence codes: ISS sequence or structural similarity

positive regulation of DNA-templated transcription (biological process, GO:0045893)
- Q4ZH58 (Hypoxia-inducible factor 1-alpha): involved in, ISS

response to hypoxia (biological process, GO:0001666)
- Q4ZH58: involved in, ISS

protein heterodimerization activity (molecular function, GO:0046982)
- Q4ZH58: enables, ISS

transcription coactivator binding (molecular function, GO:0001223)
- Q4ZH58: enables, ISS

mitochondrial inner membrane (cellular component, GO:0005743)
- MT-CYB (Cytochrome b): located in, ISS

nucleus (cellular component, GO:0005634)
- Q4ZH58: located in, ISS
